# adenylate cyclase inhibitor activity

Organism: Rattus norvegicus
Source: Gene Ontology annotations
Aspect: molecular function
Evidence codes: IBA biological aspect of ancestor; IEA electronic annotation; ISO sequence orthology

Binds to and decreases the activity of adenylate cyclase.

Genes annotated directly (5):
- Adgrv1 (adhesion G protein-coupled receptor V1): enables, IBA; ISO
- Gnai1 (G protein subunit alpha i1): enables, ISO
- Gnaz (G protein subunit alpha z): enables, IEA; ISO
- Grm7 (glutamate metabotropic receptor 7): enables, ISO
- Rgs2 (regulator of G-protein signaling 2): enables, IEA; ISO

Identifier: GO:0010855
Parent terms: is a cyclase inhibitor activity; is a adenylate cyclase regulator activity
